acetylcholine receptor signaling pathway
Xenopus laevis, Gene Ontology annotations

The series of molecular signals generated as a consequence of an acetylcholine receptor binding to one of its physiological ligands.

Identifier: GO:0095500
Synonyms: acetylcholine receptor signalling pathway
Parent terms: is a postsynaptic signal transduction; part of cellular response to acetylcholine
Child terms with annotated genes: G protein-coupled acetylcholine receptor signaling pathway (3)
Aspect: biological process
Evidence codes: IEA electronic annotation

Genes annotated directly (1):
- chrm3.L (cholinergic receptor, muscarinic 3 L homeolog): acts upstream of or within, IEA

Further genes annotated to more specific terms (3):
gna11.L, gnaq.L, gnaq.S
